Curated Gene Ontology annotations of one organism
Evidence codes: EXP inferred from experiment; ISS sequence or structural similarity

caffeine synthase activity (molecular function, GO:0102741)
- PCS2 (Probable 7-methylxanthine methyltransferase PCS2): enables, ISS
- PCS1 (7-methylxanthine methyltransferase PCS1): enables, EXP PMID:16333668; enables, EXP PMID:30303011

Organism: Camellia ptilophylla
